Organism: Mus musculus
Source: miEAA, NPInter mature

microRNAs (19):
- mmu-miR-421-3p
- mmu-miR-380-3p
- mmu-miR-1191a
- mmu-miR-677-5p
- mmu-miR-448-3p
- mmu-miR-139-3p
- mmu-miR-132-3p
- mmu-miR-1953
- mmu-miR-148a-3p
- mmu-miR-467e-3p
- mmu-miR-212-3p
- mmu-miR-217-5p
- mmu-miR-153-3p
- mmu-miR-205-5p
- mmu-miR-669g
- mmu-miR-467h
- mmu-miR-216a-5p
- mmu-miR-697
- mmu-miR-694

microRNA set: Atp6v1a
